# energy

Organism: Homo sapiens
Source: Harmonizome dataset GeneRIF Biological Term Annotations
Set type: biological term
Association: gene-biological term associations from literature-supported statements describing functions of genes
Measurement: association by literature curation

Genes (347):
NODAL, ATRN, SOD2, HCRT, HSP90AA1, PROM1, CTSC, IRS1, MAPT, PLA2G4C, AZGP1, KISS1, CALR, JAK2, FABP5, RELA, RARRES2, GLS2, AQP1, ACVR1C, DUSP29, KCNA5, MLN, ADAMTS13, TP53,
EEF2K, SHC1, AIFM1, SIRT1, GHR, RICTOR, OPA1, TXNIP, NRF1, HTN3, GHRL, FOXO3, SYK, BLVRB, ETHE1, MTOR, GCG, PGR, C3, BCL3, COMT, SLC25A27, SULT1E1, IAPP, F2RL1,
DRD4, CFI, PPARA, HCRTR2, RETN, FGB, CCNB1, ATP1B1, FGF21, VEGFB, HSPA9, AGK, AMPH, BAX, FASN, PTPRT, PIM1, ACHE, AGO2, MIR34A, KIF2C, MAOA, NQO1, CKMT1B, GLRX,
NPW, CRYGD, PRF1, IL6, NMU, GDF3, PEX5, FASTKD3, CLOCK, HSPD1, SRP19, APOA5, PRKCA, BDNF, SCD, HIF1AN, KLF6, WDR5, ALDOA, TWIST2, GLRA1, APEX1, MYCBP, TRPV1, DRD2,
NDUFS1, CFTR, PFKFB4, SIM1, NNAT, BLMH, NCOA2, PLIN1, MC3R, MYBPC1, CCL2, FH, EFEMP1, CXCR1, STK11, POMC, TNF, NPR2, MPG, GSTA1, BCHE, TTPA, HIF1A, APPL2, ATP5F1A,
LEPQTL1, ATM, TWNK, PAH, TRPM8, ACAD9, ERFE, TRIM63, UHRF1, ESRRA, ARRB1, NCOA1, POLG, NR1D1, IL6R, MC4R, ABCA1, KL, SUMO1, FAAH, AQP7, S100B, MIR451A, CPT1C, OXT,
PIK3CG, PRNP, MFN2, MAPK8, C1QTNF4, NRIP1, APPL1, SLC16A1, RAMP3, SDHA, OGA, SLC22A5, FBP2, GDF15, C1QBP, PEX19, CD81, PARP1, STAR, NAMPT, GDAP1, ATP1A1, SLC16A7, UCP1, PRMT6,
TF, CYP19A1, MGAT2, IGF1, KIF11, TPI1, SLC6A4, NPPA, SLC6A3, TFAP2B, NOS3, CXCL14, PEX3, ITGAL, BMAL1, AK2, LEP, RBP4, PYY, ESR1, THBS1, MDM2, FGF19, BACE1, PPIA,
TRPC6, ENTPD5, SLC6A8, MIR122, RANBP2, RAB5A, PDE3B, ABCD1, NR1I2, PRKCZ, INS, CCKAR, SGK3, MOGAT2, RPTOR, FLCN, ITLN1, G6PC3, CLCA1, NMB, SGK1, MTNR1A, MIR378A, MYH7, HCRTR1,
QRFP, FNIP1, FADD, ATP5F1B, UNG, NR1I3, SULT1A3, ATP5IF1, IL6ST, CRY2, ADCYAP1, PRKN, RPS6KB1, ALB, FOXO1, PTHLH, PPARG, MTNR1B, CA2, TRPA1, AGRP, SMUG1, CCR5, DRD3, HRAS,
NPY, CDK1, PRG4, NPTN, PLIN5, SLC2A1, CDKAL1, UCP3, PMCH, VDR, SOD1, INSL5, PPY, DDIT4, TNFRSF11B, PRMT1, ADRB3, CIDEC, HTT, ACADVL, NOTCH1, LEPR, KAT2B, SLC28A2, SLC14A1,
ERBB2, GRIK2, PANK1, PRKAA2, CFH, MED1, CTSD, ESRRG, NOP53, PRKAA1, PRKAB1, RAB1A, PPARGC1A, APP, NPR1, ALAD, APLN, SLC25A20, ADRB2, CCAR2, SNCA, GABRB2, HSPB1, MB, CXCR4,
MCHR2, UCP2, GPBAR1, ALDH5A1, BGLAP, FTO, HCK, HTR2C, SIRT3, FABP6, TAS2R38, HK1, GNRH1, ATP5MK, ACE2, GHSR, CPT2, IRF4, NDRG2, NR5A1, CTSS, FNDC5, CLDN1, DPP4, KIF5B,
AKT1, MYH6, ARRB2, DIO2, JAK3, SERPINA1, TOR1A, B2M, SULT1A1, TCN2, POLG2, GYPA, GCK, SLC25A4, FKBP1A, TERT, CDKN1A, ADIPOQ, CXCR2, ASB4, OGT, NUCB2
